Disease: Papillary neoplasm
Species: Homo sapiens
Database: DisGeNET, all sources
UMLS: C0476073
Class: Neoplastic Process

Score below 0.1, mostly text-mined (16):
GNAS, F9, TAS2R38, PTCH1, RET, CCDC6, AHR, AKT1, CTNNB1, KRAS, MLH1, MUC2, PRKACB, TP53, RNF43, WDR11
